Organism: Sus scrofa
Source: Gene Ontology annotations
Aspect: biological process
Evidence codes: IEA electronic annotation; ISS sequence or structural similarity

Genes annotated directly (1):
- CH25H (cholesterol 25-hydroxylase): involved in, ISS

Genes annotated directly: involved in, IEA (6):
SHFL, SHMT2, IKBKE, SMPD1, SETD2, ISG15

Further genes annotated to more specific terms (39):
OAS2, IFNE, IFNAR1, STAT2, LOC100519082, IFNAR2, SIN3A, JAK1, CYP3A29, LOC100626247, A0A4X1W6J7, P49879, TYK2, LOC100737904, IFN-OMEGA-7, IRF3, IFN-ALPHA-15, MX1, LOC100156936, IFN-ALPHA-8, MYD88, A0A5G2QHB7, LOC102161418, IFITM1, A0A8W4F7R3,
A0A5G2QA15, STAT1, IFNB1, IFN-OMEGA-5, LOC100155760, OASL, IFN-OMEGA-2, IFN-DELTA-6, IFN-DELTA-2, IFN-ALPHA-1, OAS1, IRAK1, TRIM65, IFN-ALPHA-10

GO term: response to type I interferon
Any process that results in a change in state or activity of a cell or an organism (in terms of movement, secretion, enzyme production, gene expression, etc.) as a result of a type I interferon stimulus. Type I interferons include the interferon-alpha, beta, delta, episilon, zeta, kappa, tau, and omega gene families.
Identifier: GO:0034340
Synonyms: response to type I IFN
Parent terms: is a response to cytokine; part of innate immune response
Child terms with annotated genes: cellular response to type I interferon (39)
